Organism: Homo sapiens
Source: Enrichr library TargetScan microRNA 2017
Set type: predicted targets of a microRNA
Resource: http://www.targetscan.org/

Genes (1586):
AADACL3, AAK1, ABAT, ABCA5, ABCA7, ABCC12, ABCC5, ABCC6, ABCG5, ABLIM1, ABTB3, ACAP2, ACAT2, ACSL4, ACTMAP, ACVR2A, ADAM12, ADAM30, ADAMTS2, ADAMTSL4, ADAR, ADCY1, ADCY5, ADD2, ADORA1,
ADRA2A, AEN, AFAP1, AFAP1L1, AFF2, AFF4, AFTPH, AGFG1, AGL, AGO4, AGPAT3, AGPAT4, AGPAT5, AGXT, AHR, AHRR, AK1, AK9, AKAP12, AKAP19, AKAP5, AKAP6, AKR7L, AKT1, AKT2,
AKT3, ALDH3B2, ALDH7A1, ALG13, ALKBH5, AMBN, AMER1, AMIGO3, AMOT, ANAPC2, ANGPT1, ANGPT2, ANKRD10, ANKRD13C, ANKRD40, ANKRD6, ANKS1B, ANO6, ANPEP, ANTXR2, AP1G1, AP1S3, AP2B1, AP3S1, APAF1,
APBB2, API5, APOBEC1, APOL2, APOL3, APOL6, APOOL, APPBP2, AQP4, ARB2A, ARFGEF2, ARHGAP21, ARHGAP35, ARHGAP5, ARHGEF12, ARHGEF3, ARHGEF5, ARID2, ARID4B, ARIH2, ARK2N, ARL11, ARL13B, ARL5A, ARL5B,
ARMC8, ARPP21, ARRDC3, ARSB, ARSD, ARVCF, ASB1, ASB2, ASB6, ASL, ATOH8, ATP10D, ATP13A3, ATP1B1, ATP1B4, ATP2B3, ATP5IF1, ATP5MF-PTCD1, ATP8A1, ATP8B4, AURKA, AZIN1, B3GALT5, B3GAT1, B4GALT1,
B4GALT4, B4GALT6, BAALC, BACE1, BAG1, BAG5, BAHD1, BAIAP2, BAP1, BATF2, BBS4, BBS7, BCAS1, BCKDHB, BCL2, BCL9L, BEND4, BET1L, BHLHE41, BLMH, BLTP3A, BMP8B, BMS1, BNC2, BPTF,
BRAT1, BRWD1, BSN, BTBD9, BTF3L4, BTG2, BTRC, C10orf67, C15orf61, C16orf46, C16orf54, C17orf75, C1D, C1orf52, C1orf94, C1QTNF2, C1QTNF8, C22orf46P, C2orf68, C2orf72, C5AR1, C5orf63, C6orf52, C6orf89, C9orf163,
C9orf57, C9orf72, CACNA1I, CACNA2D4, CACNB4, CACUL1, CADM1, CADM2, CALN1, CAMK2A, CAMK2N2, CAPN2, CAPZA1, CAPZA2, CARD8, CARINH, CASK, CASP14, CASTOR3P, CASZ1, CATSPER2, CAV2, CBLN3, CBX7, CCDC146,
CCDC50, CCDC69, CCDC70, CCDC71L, CCDC83, CCDC85A, CCDC93, CCER1, CCN3, CCN4, CCNA2, CCND3, CCNG2, CCNT2, CCR5, CCSAP, CCT6B, CD109, CD247, CD47, CD59, CD93, CDC42EP3, CDC50B, CDC73,
CDCA7, CDH13, CDH23, CDH6, CDIP1, CDK10, CDK19, CDK5R1, CDR2L, CDV3, CDX2, CEACAM19, CELF2, CELF4, CENPO, CERS6, CFAP184, CFDP1, CHCHD1, CHD1, CHD5, CHD9, CHDH, CHIC1, CHID1,
CHKA, CHL1, CHML, CHRM2, CHRNB2, CHST1, CHST10, CHST3, CHST6, CHURC1, CIAPIN1, CIZ1, CLCN3, CLCN5, CLDN19, CLDND1, CLEC16A, CLEC9A, CLHC1, CLIC4, CLN8, CLSPN, CLTC, CLU, CMKLR1,
CNGA1, CNGA3, CNKSR2, CNOT4, CNOT6L, CNTD1, CNTF, CNTLN, CNTN2, CNTNAP2, COG6, COL10A1, COL5A1, COLGALT1, COLQ, COMMD9, COPS2, COTL1, COX15, COX6B2, CP, CPNE3, CPS1, CPT1A, CRACD,
CREB5, CREBL2, CRIP3, CRISP1, CRISPLD2, CRKL, CRNKL1, CROT, CRTAP, CRX, CSF1, CSF2RB, CSMD1, CSNK1G3, CST9, CSTF2T, CTAGE1, CTCFL, CTNNA1, CTPS2, CTSB, CTSK, CTTNBP2NL, CUX1, CXCL12,
CYB561, CYB5D2, CYB5R3, CYB5R5, CYBRD1, CYCS, CYP11B1, CYP20A1, CYP27B1, CYP2U1, CYP51A1, CYSTM1, DACT1, DAPP1, DCAF10, DCAF12L1, DCAF5, DCAF7, DCAF8, DCBLD2, DCTN5, DCUN1D4, DCUN1D5, DEF8, DENND11,
DENND1B, DENND4C, DGAT2L6, DHH, DHX8, DIO2, DIPK2B, DIRC1, DIS3, DISC1, DLG2, DLG5, DNAAF4, DNAI4, DNAJB11, DNAJB5, DNAJC15, DNAJC16, DNAJC18, DNAJC21, DNAJC27, DNAJC3, DNAJC6, DNAJC8, DNAJC9,
DNAL1, DNASE1L1, DNM3, DOCK1, DOCK2, DOCK3, DOCK4, DOK6, DPH3, DPY19L4, DPYSL3, DRD1, DSEL, DSG1, DSG3, DTNB, DTX4, DUSP3, DUSP4, DUSP7, DUT, DVL3, DYRK1A, DZIP1, DZIP1L,
DZIP3, EAF1, EBF1, ECI1, EDN1, EFCAB13, EFNB1, EGF, EGLN3, EIF1AX, EIF2S1, EIF4G3, ELF4, ELL2, ELMOD3, ELOA, ENDOD1, ENOPH1, ENOSF1, ENPP1, ENPP4, ENTHD1, ENTPD7, EPB41L5, EPHA10,
EPHA4, EPHA5, EPM2A, ERC2, ERCC4, ERCC6, EREG, ERLIN2, ERP44, ERV3-1, ERVV-1, ETF1, ETS1, EVI5, EXOC5, EXPH5, EXTL3, EYA4, EZH1, F2R, F7, FAAH2, FABP4, FAF2, FAM110C,
FAM114A1, FAM117B, FAM120AOS, FAM131A, FAM131B, FAM170A, FAM171A1, FAM199X, FAM20B, FAM76A, FANCD2, FAXC, FBN1, FBXL7, FBXO22, FBXO28, FBXO30, FBXO33, FBXO4, FBXO40, FCGR1A, FCMR, FCRL5, FDXR, FGD6,
FGF1, FGF13, FHIP2B, FIGN, FIGNL1, FKBP4, FLRT2, FLT1, FMN1, FMOD, FMR1, FN3KRP, FNDC3B, FNDC7, FNIP2, FOXF2, FOXL2NB, FPR3, FRMD4A, FRMD7, FRS2, FRY, FRYL, FSHB, FSTL4,
FUNDC2, FUT9, FXN, FYRD1, FYTTD1, FZD3, GAB1, GAB2, GAD2, GALNT10, GALNT6, GAS7, GATA2, GATC, GATM, GBE1, GCA, GCAT, GCC2, GCNT1, GCSAM, GDF11, GEN1, GFAP, GFER,
GFI1, GFOD1, GFRA1, GGA1, GGACT, GGCX, GIMAP6, GINS1, GJB6, GLDC, GLIPR1, GLIS2, GLIS3, GLS2, GLYATL1, GLYCTK, GNAI3, GNAT1, GNAZ, GNL3L, GNS, GOLM2, GOSR1, GP6, GPAT3,
GPBP1, GPER1, GPI, GPR107, GPR17, GPR26, GPR34, GPR55, GRAMD2B, GREM2, GRID2IP, GRIN2B, GRIN3A, GRM6, GRM7, GSPT1, GTF2E1, GULP1, GXYLT1, GYPA, GZF1, H2AZ2, H6PD, HARS2, HAS3,
HBP1, HCAR2, HCAR3, HCK, HCN3, HDAC11, HDAC2, HDAC6, HDLBP, HDX, HELZ, HELZ2, HERC4, HEY1, HHLA2, HIF1AN, HJV, HLA-DOA, HLA-DPB1, HMG20A, HMGB3, HMGCS1, HNMT, HNRNPA3, HNRNPU,
HOXB8, HOXC4, HPCAL4, HS3ST4, HSD17B14, HSF5, HSPA13, HSPA9, HSPH1, HTR1F, HTT, HYAL1, HYPK, ICAM1, ICMT, IFFO2, IFIT5, IFT57, IGF1R, IGF2, IGF2BP1, IGFBP3, IGSF11, IKZF2, IL11,
IL12RB2, IL17RD, IL18BP, IL6ST, IMPA1, IMPACT, INF2, ING4, INKA2, INPP4A, INSR, INSYN2A, INTS6, IPO11, IPO9, IRAK3, IRF2, IRS1, IRS2, ITGAV, ITGB4, ITK, ITM2C, IVD, JADE1,
JADE2, JDP2, JMJD6, JMY, KANK4, KANSL3, KAT2B, KAZALD1, KAZN, KBTBD12, KCNA6, KCND2, KCNE1, KCNH1, KCNH6, KCNH7, KCNJ14, KCNJ5-AS1, KCNJ6, KCNJ9, KCNMA1, KCNN3, KCNQ3, KCNQ4, KCNQ5,
KCTD12, KCTD16, KCTD2, KDM2B, KDM5A, KDR, KIAA0319, KIAA0319L, KIAA0753, KIAA1191, KIAA1549, KIF1A, KLF12, KLHDC7A, KLHL18, KLHL3, KLHL4, KLRG1, KMT2D, KNCN, KPNA4, KREMEN1, KRT77, KRTAP4-6, KRTAP5-10,
KRTAP5-2, KSR2, L1TD1, L2HGDH, L3MBTL3, LAMB1, LAMP3, LARGE1, LATS2, LCK, LCOR, LDB2, LDLRAD4, LEPROT, LGI2, LHFPL2, LIMK2, LINC02908, LINC03122, LMLN, LNPEP, LPAR1, LPCAT2, LPP, LRATD1,
LRCH1, LRRC10, LRRC14, LRRC19, LRRC20, LRRC55, LRRC7, LRRC8B, LRRC8C, LSM14B, LSS, LYL1, LYRM2, LYSMD2, LYST, LYVE1, LZTS1, LZTS3, MAB21L2, MAF, MAFK, MAP3K13, MAP3K14, MAP3K2, MAP3K9,
MAP4, MAP4K5, MAP7D3, MAPK1, MAPK10, MAPK6, MAPKAPK2, MARCHF4, MARCHF5, MARCHF6, MARK1, MARK2, MARK4, MATN2, MATN3, MBD2, MBD4, MBLAC2, MBNL2, MBP, MCTP2, MCUR1, MDFIC, MDGA1, MDM2,
MDM4, MECP2, MED12L, MED31, MEF2C, MEGF6, MEGF9, METAP2, METTL16, MEX3A, MFAP4, MFHAS1, MGAT4A, MICAL3, MICOS10, MIER1, MIMS2, MINAR1, MIPOL1, MIR646HG, MITF, MKLN1, MLC1, MLX, MMD,
MMP16, MOB3B, MON1B, MON2, MPIG6B, MPRIP, MRO, MRPL19, MRPL30, MRTFA, MSH3, MSL1, MSRB3, MTHFR, MTM1, MTMR3, MTMR4, MTMR9, MTNAP1, MTRF1L, MTSS1, MUC21, MUC7, MYD88, MYH11,
MYO19, MYO1H, MYOCD, MYT1L, NAA50, NAGA, NAIF1, NALCN, NAMPT, NANP, NAP1L2, NAPEPLD, NAV1, NCAPH, NCAPH2, NCMAP, NDEL1, NECAP1, NEURL1B, NEUROD4, NF1, NFAM1, NFASC, NFE2L1, NFIA,
NGDN, NHLH2, NICN1, NIPAL3, NIPSNAP2, NKTR, NLGN4X, NLGN4Y, NLN, NNAT, NOL8, NOS1AP, NPAP1, NPFF, NPHS2, NPNT, NPTXR, NPY1R, NR1D2, NR1I2, NR2C1, NR2C2, NR3C2, NR5A1, NREP,
NRG4, NRXN1, NRXN3, NSD2, NT5DC3, NTRK1, NTRK2, NUDT16, NUDT4, NUFIP2, NUP50, NUTM2G, NYAP2, ODAPH, ODR4, OGFOD3, OLFML2A, ONECUT2, OPA3, OPHN1, OPRK1, OR2C3, OR9Q1, ORAI2, OSBPL3,
OSBPL8, OSGIN2, OTUD4, OTULINL, OXER1, OXTR, P2RX6, P2RY2, P4HA2, PABPC3, PADI2, PAGR1, PALM2AKAP2, PANX2, PAPOLA, PAPPA, PARM1, PARP11, PATE3, PCARE, PCDH11X, PCDH7, PCDHA9, PCLO, PCMTD1,
PCSK6, PDAP1, PDCD6IP, PDCL, PDE3B, PDE4D, PDE5A, PDE8A, PDGFD, PDK1, PDK3, PDLIM5, PDSS1, PDXK, PDZD2, PECAM1, PER2, PERP, PEX19, PEX5L, PFN2, PGAP1, PGM2L1, PGPEP1, PHC1,
PHC2, PHC3, PHETA1, PHF13, PHF20, PHF20L1, PHF21A, PHF21B, PHF6, PHF8, PHKA2, PHLDA3, PHYHIPL, PIH1D2, PIK3IP1, PIK3R1, PIK3R3, PIP4K2B, PITPNC1, PITPNM2, PITPNM3, PKHD1, PKIB, PLA2G2F, PLA2G4E,
PLAC4, PLAC8, PLAGL2, PLAT, PLCB1, PLCH1, PLCL1, PLEK, PLEKHA2, PLEKHA5, PLEKHA8, PLEKHB2, PLEKHG4B, PLEKHN1, PLG, PLPP3, PLS3, PLVAP, PLXNA4, PMP2, PMPCB, PNRC1, POGK, POLDIP3, POLE4,
POLH, POLI, POLR1B, POLR3A, POMT2, POP1, POPDC2, POT1, POTEM, POU4F2, PPARA, PPARGC1B, PPFIBP1, PPIA, PPIE, PPIP5K1, PPM1A, PPM1E, PPP1R15B, PPP1R16B, PPP1R2, PPP1R3D, PPP2R3A, PPP3R2, PPP6R3,
PRAMEF1, PRDM7, PRELP, PREPL, PRICKLE1, PRICKLE2, PRKCA, PRLR, PRMT2, PROM1, PRPF4, PRR13, PRRC2B, PRUNE2, PSAT1, PSD3, PSME3, PTAR1, PTCD1, PTGER4, PTPN5, PTPRJ, PTPRO, PURA, PURG,
PVR, PXMP4, QKI, RAB11FIP4, RAB12, RAB1B, RAB21, RAB22A, RAB3B, RAB3IP, RAB5B, RAB8B, RABIF, RABL2A, RABL2B, RABL3, RADX, RALGAPB, RALGPS2, RAP1GAP2, RAPGEF1, RAPGEF5, RAPH1, RARB, RASAL2,
RASGRP1, RASL10B, RASSF6, RAVER2, RBBP4, RBFOX2, RBM11, RBM20, RBM3, RBM4, RBSN, RC3H1, RCC1L, RECQL5, REM2, REPS2, RESF1, RETREG1, RFC3, RFC5, RFT1, RFX7, RGPD4, RGPD5, RGPD6,
RGPD8, RGS6, RHOA, RHPN2, RIC1, RIC8A, RICTOR, RIGI, RIMOC1, RIMS2, RIMS4, RIN2, RIPPLY1, RLIG1, RLIM, RMDN3, RNASE13, RNASEH2A, RNF103, RNF111, RNF13, RNF135, RNF169, RNF41, RORB,
RPAP2, RPAP3, RPE, RPL13, RPL31, RPRD2, RPS6KA3, RPS6KB1, RRAGA, RS1, RSPO2, RSPO3, RSU1, RTL6, RTN4RL1, RUNDC1, RUNX1T1, RXFP3, RXRA, S1PR3, SAMD12, SAMD4A, SAMD8, SAMD9, SAP30L,
SAPCD2, SBF1, SBNO1, SC5D, SCAF4, SCAMP5, SCARA3, SCARA5, SCG3, SCN1A, SCN2B, SCNM1, SCP2, SDK2, SEC14L2, SEC23IP, SEC61A1, SEC62, SEL1L2, SEMA3C, SEMA3G, SEMA6A, SEMA6D, SEMG2, SENP1,
SEPSECS, SEPTIN11, SEPTIN8, SEPTIN9, SERTM1, SETD2, SETDB2, SETX, SFTPA1, SGIP1, SGMS2, SH2D5, SH3BGRL2, SH3D19, SH3GLB1, SH3TC2, SHCBP1, SHISA6, SHISA9, SHISAL1, SHOC2, SHOX, SHROOM3, SHROOM4, SIKE1,
SIMC1, SIRAL1, SIRPG, SIRT5, SKAP2, SLA2, SLAMF7, SLC12A3, SLC15A2, SLC16A3, SLC17A9, SLC1A2, SLC22A13, SLC22A23, SLC23A3, SLC24A1, SLC25A21, SLC25A30, SLC25A32, SLC25A4, SLC25A46, SLC25A53, SLC26A2, SLC27A4, SLC2A11,
SLC2A13, SLC30A8, SLC33A1, SLC35D4, SLC35F1, SLC39A10, SLC39A14, SLC4A1, SLC52A3, SLC5A7, SLC66A2, SLC7A1, SLC7A5, SLC8A1, SLC9A2, SLITRK4, SMAD2, SMAD7, SMAD9, SMARCC1, SMC1A, SMC4, SMC5, SMCO1, SMIM12,
SMIM20, SMOC2, SMU1, SNAP29, SNAP91, SNAPC3, SNPH, SNX24, SNX27, SNX29, SNX31, SOCS4, SOCS6, SORCS1, SOX1, SOX11, SOX6, SP1, SP100, SPAG9, SPATA13, SPIN1, SPMIP8, SPOCK2, SPOPL,
SPRING1, SPRTN, SPRY3, SPRY4, SPTB, SPTBN2, SPTLC2, SPTLC3, SREBF1, SREK1IP1, SRPK2, SRRM3, SRSF1, SRSF8, SSH1, SSH2, SSR3, ST3GAL1, ST3GAL2, ST6GAL1, ST6GALNAC3, ST8SIA1, ST8SIA2, ST8SIA4, STAC,
STAG3L2, STAG3L3, STARD9, STEAP2, STIMATE, STK38, STK4, STMN1, STN1, STPG4, STRBP, STRIP1, STUM, STXBP5L, SULT1C4, SUMO3, SURF4, SUSD4, SYCP2L, SYN3, SYNC, SYNE2, SYNGR3, SYNJ2BP, SYNPO2,
SYNPR, SYNRG, SYT11, SYT12, SYT15, SYT6, SYTL5, TAFAZZIN, TAOK1, TBC1D1, TBC1D4, TBC1D8B, TBC1D9B, TBX19, TCF12, TCF19, TCF3, TEAD3, TENM4, TET2, TET3, TFCP2L1, TFDP2, TFRC, TGFBR1,
THBD, THOC5, THSD7A, TIAL1, TIFAB, TIGIT, TIMCC, TIMM8A, TIMP3, TIPE3, TIRAP, TJP1, TLL1, TLL2, TM2D2, TMBIM6, TMCO1, TMED5, TMEM123, TMEM132D, TMEM132E, TMEM132E-DT, TMEM135, TMEM139, TMEM140,
TMEM144, TMEM14EP, TMEM158, TMEM161A, TMEM167B, TMEM170B, TMEM174, TMEM182, TMEM215, TMEM216, TMEM236, TMEM245, TMEM26, TMOD3, TMPPE, TMTC1, TMX4, TNFAIP3, TNFSF15, TNKS, TNN, TNRC6A, TNRC6C, TNS3, TOPBP1,
TP73, TPD52, TPMT, TPR, TPRA1, TRAF6, TRANK1, TRAPPC8, TRARG1, TRAT1, TRIM11, TRIM25, TRIM44, TRIM58, TRIM67, TRMT9B, TRPC1, TRPM3, TRPS1, TSHZ2, TSPYL1, TSPYL4, TSPYL6, TTC39A, TTYH3,
TUB, TUSC2, TXLNA, TXNRD1, TYRO3, TYW1, TYW1B, TYW3, TYW5, UBA5, UBALD1, UBE2D2, UBE2J1, UBE2Q2, UBE2QL1, UBE2Z, UBN2, UBR2, UBR7, UHMK1, ULK4, UMODL1, UNC13C, UNKL, UQCR10,
UQCRB, URI1, USB1, USH1G, USH2A, USP25, USP43, USP44, USP46, USP6NL, USP9X, USPL1, UST, UTP14C, UTP23, VASH2, VAX1, VCF1, VCF2, VCL, VCPIP1, VHL, VIPR2, VMA21, VPS26B,
VPS26C, VPS37D, VPS39, VPS53, VSIG10, VSIR, VTI1A, VTI1B, VXN, WDHD1, WDR35, WDR72, WDR82, WLS, WNT5A, WSCD1, XBP1, XPR1, YEATS2, YIF1B, YIPF6, YPEL2, ZBTB22, ZBTB33, ZBTB38,
ZBTB41, ZBTB43, ZBTB44, ZBTB45, ZBTB46, ZBTB5, ZBTB8A, ZC3H12C, ZC3H7B, ZC3H8, ZDHHC15, ZDHHC3, ZFAND5, ZFHX4, ZFP14, ZFP62, ZFX, ZHX3, ZIC1, ZIC4, ZIK1, ZKSCAN1, ZKSCAN8, ZMAT3, ZMYM6,
ZMYND8, ZNF10, ZNF106, ZNF138, ZNF148, ZNF185, ZNF264, ZNF275, ZNF28, ZNF280D, ZNF286B, ZNF365, ZNF415, ZNF417, ZNF445, ZNF449, ZNF468, ZNF470, ZNF473, ZNF480, ZNF490, ZNF493, ZNF507, ZNF518A, ZNF518B,
ZNF562, ZNF569, ZNF578, ZNF587, ZNF596, ZNF611, ZNF621, ZNF648, ZNF649, ZNF655, ZNF670, ZNF701, ZNF709, ZNF737, ZNF740, ZNF761, ZNF765, ZNF784, ZNF785, ZNF793, ZNF808, ZNF81, ZNF813, ZNF816, ZNF816-ZNF321P,
ZNF829, ZNF83, ZNF845, ZNF860, ZNRF3, ZPLD1, ZRANB2, ZSCAN25, ZSCAN29, ZSCAN31, ZSWIM3

Gene list: hsa-miR-3200-3p
